Compound: PD227462
Species: Homo sapiens
Database: Probes & Drugs

Targets (4):
- FTL (ferritin light chain): biochemical pActivity 4.4
- L3MBTL1 (L3MBTL histone methyl-lysine binding protein 1): biochemical pActivity 5.5
- PTPN11 (protein tyrosine phosphatase non-receptor type 11): biochemical pActivity 5.35
- ALDH1A1 (aldehyde dehydrogenase 1 family member A1): biochemical pActivity 4.72
